peptidyl-proline hydroxylation to 3-hydroxy-L-proline
Mus musculus, Gene Ontology annotations

The modification of peptidyl-proline to form 3-hydroxy-L-proline; catalyzed by procollagen-proline 3-dioxygenase.

Identifier: GO:0018400
Parent terms: is a modified amino acid metabolic process; is a peptidyl-proline hydroxylation; is a non-proteinogenic amino acid metabolic process
Aspect: biological process
Evidence codes: IMP mutant phenotype

Genes annotated directly (1):
- Crtap (cartilage associated protein): acts upstream of or within, IMP (occurs in cartilage) PMID:17055431
